phencyclidine
Mus musculus, DrugCentral

Targets (6):
- Bche (butyrylcholinesterase): pKi 6.28; enzyme
- Chrm1 (cholinergic receptor, muscarinic 1, CNS): pKd 5.04; gpcr
- Chrm2 (cholinergic receptor, muscarinic 2, cardiac): pKd 5.04; gpcr
- Chrm3 (cholinergic receptor, muscarinic 3, cardiac): pKd 5.04; gpcr
- Chrm4 (cholinergic receptor, muscarinic 4): pKd 5.04; gpcr
- Chrm5 (cholinergic receptor, muscarinic 5): pKd 5.04; gpcr
